Organism: Homo sapiens
Source: Alliance of Genome Resources disease annotations
Evidence codes: IAGP association of genotype and phenotype

Associated genes (1):
- LHCGR (luteinizing hormone/choriogonadotropin receptor): implicated, IAGP

Disease: familial male-limited precocious puberty
An endocrine system disease characterized by onset in early childhood of accelerated growth, early development of secondary sexual characteristics, and reduced adult height in males only that has material basis in heterozygous mutation in the LHCGR gene on chromosome 2p16.3.
Identifier: DOID:0111545
Synonyms: familial gonadotrophin-independent sexual precocity; familial gonadotropin-independent male-limited sexual precocity; familial gonadotropin-independent sexual precocity; familial precocious puberty; familial testotoxicosis; FMPP
Parent terms: is a autosomal dominant disease; is a Precocious Puberty
